outward rectifier potassium channel activity (GO:0015271)
Mus musculus, miEAA, GO Annotations indirect mature

microRNAs (28):
- mmu-miR-1190
- mmu-miR-129-1-3p
- mmu-miR-129-2-3p
- mmu-miR-136-5p
- mmu-miR-140-5p
- mmu-miR-150-5p
- mmu-miR-181a-5p
- mmu-miR-1894-5p
- mmu-miR-1896
- mmu-miR-1971
- mmu-miR-1981-5p
- mmu-miR-301b-3p
- mmu-miR-3064-5p
- mmu-miR-3083-5p
- mmu-miR-3085-3p
- mmu-miR-3094-5p
- mmu-miR-3110-3p
- mmu-miR-3110-5p
- mmu-miR-340-5p
- mmu-miR-3473b
- mmu-miR-3971
- mmu-miR-466f-3p
- mmu-miR-466q
- mmu-miR-467f
- mmu-miR-5125
- mmu-miR-5127
- mmu-miR-669c-3p
- mmu-miR-763
